Organism: Homo sapiens
Source: Probes & Drugs

Targets (8):
- BLK (BLK proto-oncogene, Src family tyrosine kinase): biochemical pActivity 6.26
- FRK (fyn related Src family tyrosine kinase): biochemical pActivity 6.26
- FYN (FYN proto-oncogene, Src family tyrosine kinase): biochemical pActivity 6.26
- HCK (HCK proto-oncogene, Src family tyrosine kinase): biochemical pActivity 6.26
- LCK (LCK proto-oncogene, Src family tyrosine kinase): biochemical pActivity 7.26
- LYN (LYN proto-oncogene, Src family tyrosine kinase): biochemical pActivity 6.26
- PTK6 (protein tyrosine kinase 6): biochemical pActivity 6.26
- SRC (SRC proto-oncogene, non-receptor tyrosine kinase): biochemical pActivity 7.26; cellular pActivity 7.15

Compound: PD081586
